Organism: Danio rerio
Source: Gene Ontology annotations
Aspect: biological process
Evidence codes: IBA biological aspect of ancestor; IEA electronic annotation; ISS sequence or structural similarity

Genes annotated directly (1):
- eif3a: involved in, ISS; IBA; IEA

Genes annotated directly: involved in, IEA (14):
eif3m, eif3f, eif3hb, eif3ea, eif3ba, eif3ha, eif3l, eif3jb, eif3c, eif3g, eif3k, eif3d, eif3i, eif3eb

GO term: formation of cytoplasmic translation initiation complex
Joining of the large ribosomal subunit with the translation preinitiation complex, with release of IF2/eIF2 and IF3/eIF3 or IF5B/eIF5B. This leaves the functional ribosome at the AUG, with the methionyl/formyl-methionyl-tRNA positioned at the P site.
Identifier: GO:0001732
Synonyms: cytoplasmic translation initiation complex assembly
Parent terms: is a protein-RNA complex assembly; part of cytoplasmic translational initiation
